Phenotype: viable (caspofungin)
Species: Candida albicans SC5314
Database: Candida Genome Database phenotype annotations
Parent terms: is a viable

Genes whose perturbation gives this phenotype (8):
- BCK1 (mitogen-activated protein kinase kinase kinase): null, homozygous diploid, classical genetics PMID:20140194
- CBK1 (serine/threonine protein kinase): null, homozygous diploid, classical genetics PMID:20140194
- CLA4 (serine/threonine protein kinase): null, homozygous diploid, classical genetics PMID:20140194
- GIN4 (protein kinase): null, homozygous diploid, classical genetics PMID:20140194
- IRE1 (bifunctional endoribonuclease/protein kinase): null, homozygous diploid, classical genetics PMID:20140194
- MKC1 (mitogen-activated serine/threonine-protein kinase): null, homozygous diploid, classical genetics PMID:20140194
- MKK2 (mitogen-activated protein kinase kinase): null, homozygous diploid, classical genetics PMID:20140194
- VPS34 (phosphatidylinositol 3-kinase): null, homozygous diploid, classical genetics PMID:20140194
